Organism: Mus musculus
Source: MSigDB 2026.2.Mm, Mammalian Phenotype Ontology

Members (27):
- Adk (adenosine kinase)
- Alk (anaplastic lymphoma kinase)
- Alpl (alkaline phosphatase, liver/bone/kidney)
- Chrnb2 (cholinergic receptor nicotinic beta 2 subunit)
- Cpeb2 (cytoplasmic polyadenylation element binding protein 2)
- Dhcr7 (7-dehydrocholesterol reductase)
- Dscam (DS cell adhesion molecule)
- Gphn (gephyrin)
- Gpr4 (G protein-coupled receptor 4)
- Grin1 (glutamate receptor, ionotropic, NMDA1 (zeta 1))
- Gsx2 (GS homeobox 2)
- Ighmbp2 (immunoglobulin mu DNA binding protein 2)
- Jak1 (Janus kinase 1)
- Kcna2 (potassium voltage-gated channel, shaker-related subfamily, member 2)
- Kcnn3 (potassium intermediate/small conductance calcium-activated channel, subfamily N, member 3)
- Mafb (MAF bZIP transcription factor B)
- Mecp2 (methyl CpG binding protein 2)
- Nalcn (sodium leak channel, non-selective)
- Ndufs4 (NADH:ubiquinone oxidoreductase core subunit S4)
- Phox2b (paired-like homeobox 2b)
- Scn10a (sodium channel, voltage-gated, type X, alpha)
- Scn1a (sodium channel, voltage-gated, type I, alpha)
- Six1 (sine oculis-related homeobox 1)
- Slc5a3 (solute carrier family 5 (inositol transporters), member 3)
- Slc6a9 (solute carrier family 6 (neurotransmitter transporter, glycine), member 9)
- Tlx3 (T cell leukemia, homeobox 3)
- Unc80 (unc-80, NALCN activator)

Gene list: MP_APNEA
temporary cessation of breathing; sometimes episodic
Exact source: MP:0001957
